Organism: Homo sapiens
Source: miEAA, GO Annotations indirect mature

microRNAs (57):
- hsa-let-7a-5p
- hsa-let-7b-5p
- hsa-let-7c-5p
- hsa-let-7d-5p
- hsa-let-7e-5p
- hsa-let-7f-5p
- hsa-let-7g-5p
- hsa-let-7i-5p
- hsa-miR-10b-3p
- hsa-miR-122-5p
- hsa-miR-1304-3p
- hsa-miR-143-5p
- hsa-miR-187-5p
- hsa-miR-205-5p
- hsa-miR-219a-2-3p
- hsa-miR-219b-3p
- hsa-miR-221-3p
- hsa-miR-222-3p
- hsa-miR-3122
- hsa-miR-3135b
- hsa-miR-3148
- hsa-miR-3160-3p
- hsa-miR-32-3p
- hsa-miR-3652
- hsa-miR-3913-5p
- hsa-miR-4278
- hsa-miR-4330
- hsa-miR-4424
- hsa-miR-4430
- hsa-miR-4458
- hsa-miR-4500
- hsa-miR-450a-1-3p
- hsa-miR-4639-3p
- hsa-miR-4643
- hsa-miR-466
- hsa-miR-4668-5p
- hsa-miR-4680-3p
- hsa-miR-4716-3p
- hsa-miR-4731-3p
- hsa-miR-4789-3p
- hsa-miR-4801
- hsa-miR-504-3p
- hsa-miR-548c-3p
- hsa-miR-548v
- hsa-miR-564
- hsa-miR-5693
- hsa-miR-5698
- hsa-miR-625-5p
- hsa-miR-628-5p
- hsa-miR-6499-3p
- hsa-miR-6513-5p
- hsa-miR-6732-5p
- hsa-miR-6794-3p
- hsa-miR-6794-5p
- hsa-miR-6805-5p
- hsa-miR-891a-3p
- hsa-miR-98-5p

microRNA set: positive regulation of stress-activated protein kinase signaling cascade (GO:0070304)
